Organism: Xenopus laevis
Source: Gene Ontology annotations
Aspect: molecular function
Evidence codes: ISS sequence or structural similarity

Genes annotated directly (1):
- etf1.S: enables, ISS

Further genes annotated to more specific terms (7):
- gspt1.L (G1 to S phase transition 1 L homeolog)
- gspt1.S (G1 to S phase transition 1 S homeolog)
- mrpl58.L (mitochondrial ribosomal protein L58 L homeolog)
- mrpl58.S (imitochondrial ribosomal protein L58 S homeolog)
- mtrf1.S (mitochondrial translational release factor 1 S homeolog)
- mtrf1l.L (mitochondrial translational release factor 1 like L homeolog)
- mtrfr.L

GO term: translation termination factor activity
Functions in the termination of translation.
Identifier: GO:0008079
Parent terms: is a translation factor activity
Child terms with annotated genes: translation release factor activity (8)
